Organism: Rattus norvegicus
Source: Rat Genome Database disease ontology annotations
Evidence codes: ISO sequence orthology

Genes annotated directly (1):
- Calm3 (calmodulin 3): ISO from OMIM; ISO from ClinVar PMID:25741868

Disease: long QT syndrome 16
A long QT syndrome characterized by perinatal onset of markedly prolonged corrected QT (QTc) interval, 2:1 atrioventricular (AV) block, and bradycardia or ventricular tachycardia (torsades de pointes) that has material basis in heterozygous mutation in the CALM3 gene on chromosome 19q13.32. Syncope, cardiac arrest, and sudden death are common.
Identifier: DOID:0070533
Synonyms: CALM3-RELATED CONDITION; LQT16
Parent terms: is a autosomal dominant disease; is a catecholaminergic polymorphic ventricular tachycardia; is a long QT syndrome
